FFAR2 (Homo sapiens): relations recorded in curated interaction databases

FFAR2 interacts with AGPAT4 (IntAct/BioGRID) [PMID 32296183]; AGTRAP (IntAct/BioGRID) [PMID 32296183]; ALOX5AP (IntAct/BioGRID) [PMID 32296183]; APOD (IntAct/BioGRID) [PMID 32296183]; ATP13A1 (IntAct/BioGRID) [PMID 32296183]; ATP6V0C (IntAct/BioGRID) [PMID 32296183]; BMP10 (IntAct/BioGRID) [PMID 32296183]; BNIP3 (IntAct/BioGRID) [PMID 32296183]; BTN2A2 (IntAct/BioGRID) [PMID 32296183]; C11orf24 (IntAct/BioGRID) [PMID 32296183]; C3orf52 (IntAct/BioGRID) [PMID 32296183]; C4orf3 (IntAct/BioGRID) [PMID 32296183]; CACNG1 (IntAct/BioGRID) [PMID 32296183]; CBLIF (IntAct/BioGRID) [PMID 32296183]; CCDC167 (IntAct/BioGRID) [PMID 32296183]; CD82 (IntAct/BioGRID) [PMID 32296183]; CDIPT (IntAct/BioGRID) [PMID 32296183]; CFHR5 (IntAct/BioGRID) [PMID 32296183]; CGRRF1 (IntAct/BioGRID) [PMID 32296183]; CLDN4 (IntAct/BioGRID) [PMID 32296183]; CLDND2 (IntAct/BioGRID) [PMID 32296183]; CLEC1A (IntAct/BioGRID) [PMID 32296183]; CMTM5 (IntAct/BioGRID) [PMID 32296183]; CMTM7 (IntAct/BioGRID) [PMID 32296183]; CNIH1 (IntAct/BioGRID) [PMID 32296183].
FFAR2 interacts with COL4A5 (IntAct/BioGRID) [PMID 32296183]; CRP (IntAct) [PMID 21037097]; CXCL16 (BioGRID) [PMID 32296183]; CXCL9 (IntAct/BioGRID) [PMID 32296183]; CYB561A3 (IntAct/BioGRID) [PMID 32296183]; CYB5R2 (IntAct/BioGRID) [PMID 21988832]; DERL1 (IntAct/BioGRID) [PMID 32296183]; EDDM3B (IntAct/BioGRID) [PMID 32296183]; EMP1 (IntAct/BioGRID) [PMID 32296183]; ERG28 (IntAct/BioGRID) [PMID 32296183]; FAM20B (IntAct/BioGRID) [PMID 32296183]; FAM3C (IntAct/BioGRID) [PMID 32296183]; FAXDC2 (IntAct/BioGRID) [PMID 32296183]; FCER1G (BioGRID) [PMID 32296183]; FCN1 (IntAct) [PMID 21037097]; FCN2 (IntAct) [PMID 21037097]; FIS1 (IntAct/BioGRID) [PMID 32296183]; FXYD3 (IntAct/BioGRID) [PMID 32296183]; FXYD6 (IntAct/BioGRID) [PMID 32296183]; FZD7 (IntAct/BioGRID) [PMID 32296183]; GALNT15 (IntAct/BioGRID) [PMID 32296183]; GJB2 (IntAct/BioGRID) [PMID 32296183]; GNAI1 (HPRD) [PMID 12711604]; GNAO1 (HPRD) [PMID 12711604]; GNAQ (HPRD) [PMID 12711604].
FFAR2 interacts with GPR37L1 (IntAct/BioGRID) [PMID 32296183]; GUCA2A (IntAct/BioGRID) [PMID 32296183]; GYPA (IntAct/BioGRID) [PMID 32296183]; IFITM3 (IntAct/BioGRID) [PMID 32296183]; IGF1R (IntAct/BioGRID) [PMID 21988832]; KRT1 (IntAct/BioGRID) [PMID 32296183]; KTN1 (IntAct/BioGRID) [PMID 32296183]; LAPTM4A (IntAct/BioGRID) [PMID 32296183]; LAT (IntAct/BioGRID) [PMID 32296183]; LEPROTL1 (IntAct/BioGRID) [PMID 32296183]; LHFPL5 (IntAct/BioGRID) [PMID 32296183]; LPAR3 (IntAct/BioGRID) [PMID 32296183]; MALL (IntAct/BioGRID) [PMID 32296183]; MFSD5 (IntAct/BioGRID) [PMID 32296183]; MS4A13 (IntAct/BioGRID) [PMID 32296183]; NAT8 (IntAct/BioGRID) [PMID 32296183]; NIPAL4 (IntAct/BioGRID) [PMID 32296183]; NKG7 (IntAct/BioGRID) [PMID 32296183]; NRM (IntAct/BioGRID) [PMID 32296183]; NSG1 (IntAct/BioGRID) [PMID 32296183]; NUCB2 (BioGRID) [PMID 32296183]; OR10AG1 (IntAct/BioGRID) [PMID 32296183]; PEX16 (IntAct/BioGRID) [PMID 32296183]; PLP1 (IntAct/BioGRID) [PMID 32296183]; PMP22 (IntAct/BioGRID) [PMID 32296183].
FFAR2 interacts with PNLIPRP1 (IntAct/BioGRID) [PMID 32296183]; RPRM (IntAct/BioGRID) [PMID 32296183]; RTP2 (IntAct/BioGRID) [PMID 32296183]; RUSF1 (IntAct/BioGRID) [PMID 32296183]; SACM1L (IntAct/BioGRID) [PMID 32296183]; SCGB1D1 (IntAct/BioGRID) [PMID 32296183]; SELENOK (IntAct/BioGRID) [PMID 32296183]; SLC30A2 (IntAct/BioGRID) [PMID 32296183]; SLC35B4 (IntAct/BioGRID) [PMID 32296183]; SLC35C2 (IntAct/BioGRID) [PMID 32296183]; SLC35E3 (IntAct/BioGRID) [PMID 32296183]; SLC38A1 (IntAct/BioGRID) [PMID 32296183]; SLC39A9 (IntAct/BioGRID) [PMID 32296183]; SLC41A1 (IntAct/BioGRID) [PMID 32296183]; SMAGP (IntAct/BioGRID) [PMID 32296183]; SMCO4 (IntAct/BioGRID) [PMID 32296183]; SMIM1 (IntAct/BioGRID) [PMID 32296183]; STRIT1 (IntAct) [PMID 32296183]; STX8 (IntAct/BioGRID) [PMID 32296183]; SYNDIG1 (IntAct/BioGRID) [PMID 32296183]; TEX264 (IntAct/BioGRID) [PMID 32296183]; TM4SF4 (IntAct/BioGRID) [PMID 32296183]; TMEM11 (IntAct/BioGRID) [PMID 32296183]; TMEM120B (IntAct/BioGRID) [PMID 32296183]; TMEM144 (IntAct/BioGRID) [PMID 32296183].
FFAR2 interacts with TMEM147 (IntAct/BioGRID) [PMID 32296183]; TMEM203 (IntAct/BioGRID) [PMID 32296183]; TMEM239 (IntAct/BioGRID) [PMID 32296183]; TMEM262 (IntAct/BioGRID) [PMID 32296183]; TMEM60 (IntAct/BioGRID) [PMID 32296183]; TMEM86A (IntAct/BioGRID) [PMID 32296183]; TMEM97 (IntAct/BioGRID) [PMID 32296183]; TNF (IntAct/BioGRID) [PMID 32296183]; TSPO2 (IntAct/BioGRID) [PMID 32296183]; UNC50 (IntAct/BioGRID) [PMID 32296183]; UPK1B (IntAct/BioGRID) [PMID 32296183]; YIF1A (IntAct/BioGRID) [PMID 32296183]; YIPF2 (IntAct/BioGRID) [PMID 32296183]; YIPF6 (IntAct/BioGRID) [PMID 32296183].